# tenidap

Organism: Homo sapiens
Source: DrugCentral

Targets (5):
- CYP2C9 (cytochrome P450 family 2 subfamily C member 9): pIC50 6.155; enzyme
- KCNJ4 (potassium inwardly rectifying channel subfamily J member 4): activator; pEC50 6.4; ion channel
- PTGS2 (prostaglandin-endoperoxide synthase 2): pIC50 6.573; enzyme
- CYP1A2 (cytochrome P450 family 1 subfamily A member 2): pIC50 6; enzyme
- PTGS1 (prostaglandin-endoperoxide synthase 1): pIC50 7.26; enzyme
